Organism: Mus musculus
Source: Gene Ontology annotations
Aspect: biological process
Evidence codes: IGI genetic interaction; IMP mutant phenotype; ISO sequence orthology

Genes annotated directly (10):
- Fgf8 (fibroblast growth factor 8): acts upstream of or within, IGI with Fuz (occurs in vault of skull) PMID:27395007
- Fuz (fuzzy planar cell polarity protein): acts upstream of or within, IGI with Fgf8 (occurs in vault of skull) PMID:27395007; IMP (occurs in vault of skull) PMID:27395007
- Gli3 (GLI-Kruppel family member GLI3): acts upstream of or within, IMP (occurs in vault of skull) PMID:27395007
- Hoxa1 (homeobox A1): involved in, ISO
- Med12 (mediator complex subunit 12): acts upstream of or within, IMP PMID:20589884
- Mthfd1l (methylenetetrahydrofolate dehydrogenase (NADP+ dependent) 1-like): involved in, IMP PMID:23267094
- Ndst1 (N-deacetylase/N-sulfotransferase (heparan glucosaminyl) 1): acts upstream of or within, IMP PMID:16020517
- Tgfb2 (transforming growth factor, beta 2): involved in, ISO
- Tgfb3 (transforming growth factor, beta 3): involved in, ISO
- Tulp3 (TUB like protein 3): acts upstream of or within, IMP PMID:19286674

GO term: embryonic neurocranium morphogenesis
The process in which the anatomical structures of the neurocranium are generated and organized during the embryonic phase. The neurocranium is the portion of the vertebrate skull surrounding the brain.
Identifier: GO:0048702
Synonyms: embryonic braincase morphogenesis; embryonic chondrocranium morphogenesis
Parent terms: is a embryonic morphogenesis; part of embryonic cranial skeleton morphogenesis
